# normal poly(U) polymerase activity

Organism: Schizosaccharomyces pombe
Source: PomBase single-locus phenotype annotations

A molecular function phenotype in which the observed rate of poly(U) polymerase activity (EC name RNA uridylyltransferase activity) is normal (i.e. indistinguishable from wild type).

Genes whose perturbation gives this phenotype (1):
- cid1 (terminal uridylyltransferase Cid1): cid1-K144A (amino_acid_mutation, Not assayed or wild type, Enzyme assay data) PMID:24322298

Identifier: FYPO:0005100
Synonyms: normal PUP activity; normal RNA uridylyltransferase activity
Parent terms: is a normal catalytic activity
